Organism: Caenorhabditis elegans
Source: Alliance of Genome Resources curated wild-type expression

Genes expressed here (39):
- ceh-38 (Homeobox protein ceh-38;One cut domain family member): (L4 larva Ce, in situ reporter) PMID:32814896
- nsy-7 (Transcription factor nsy-7): (L4 larva Ce, in situ reporter) PMID:32814896
- flp-13 (SPSAVPLIRF-amide): (Nematoda Life Stage, in situ reporter) PMID:33378642
- lin-41 (Protein lin-41): (Nematoda Life Stage, expression assay) PMID:35622497
- zag-1 (Zinc finger E-box-binding homeobox protein zag-1): (L4 larva Ce, in situ reporter) PMID:32814896
- npr-1 (Neuropeptide receptor npr-1): (Nematoda Life Stage, in situ reporter) PMID:11896167
- ceh-39 (Homeobox protein ceh-39): (L4 larva Ce, in situ reporter) PMID:32814896
- ina-1 (Integrin alpha ina-1): (L1 larva Ce, in situ reporter) PMID:31461926; (L4 larva Ce, in situ reporter) PMID:31461926
- ceh-30 (Homeobox protein ceh-30): (L4 larva Ce, in situ reporter) PMID:32814896
- dve-1 (Homeobox protein dve-1): (L4 larva Ce, in situ reporter) PMID:32814896
- unc-62 (Homeobox protein unc-62): (L4 larva Ce, in situ reporter) PMID:32814896
- ceh-18 (Homeobox protein ceh-18;POU domain protein): (L4 larva Ce, in situ reporter) PMID:32814896
- ced-10 (Ras-related protein ced-10): (Nematoda Life Stage, in situ reporter) PMID:11714673
- kin-20 (Casein kinase I isoform delta): (L1 larva Ce, in situ reporter) PMID:31910362; (L2 larva Ce, in situ reporter) PMID:31910362; 1 more
- ceh-100 (Homeobox domain-containing protein): (L4 larva Ce, expression assay) PMID:32814896
- unc-47 (Vesicular GABA transporter): (Nematoda Life Stage, in situ reporter) PMID:10414952; (Nematoda Life Stage, in situ reporter) PMID:27740909; 1 more
- flp-3 (TPLGTMRF-amide): (dauer larva Ce, in situ reporter) PMID:33378642
- ceh-44 (Homeobox protein cut-like ceh-44): (L4 larva Ce, expression assay) PMID:32814896
- ceh-13 (Homeobox protein ceh-13): (L4 larva Ce, in situ reporter) PMID:32814896
- ceh-20 (Homeobox protein ceh-20): (L4 larva Ce, expression assay) PMID:32814896
- dop-3 (Dopamine receptor 3): (Nematoda Life Stage, in situ reporter) PMID:33378642
- ceh-48 (One cut domain family member): (L4 larva Ce, in situ reporter) PMID:32814896
- ceh-89 (Homeodomain-only protein): (L4 larva Ce, expression assay) PMID:32814896
- unc-46 (Lysosome-associated membrane glycoprotein 5): (Nematoda Life Stage, in situ reporter) PMID:33378642; (Nematoda Life Stage, in situ reporter) PMID:27740909
- unc-30 (Homeobox domain-containing protein;Homeobox protein unc-30): (L4 larva Ce, in situ reporter) PMID:32814896; (Nematoda Life Stage, expression assay) PMID:31902393
- ceh-74 (Homeobox domain-containing protein): (L4 larva Ce, in situ reporter) PMID:32814896
- ptl-1 (Microtubule-associated protein): (Nematoda Life Stage, in situ reporter) PMID:18807071
- cnd-1 (Neurogenic differentiation factor 1): (Nematoda Life Stage, in situ reporter) PMID:32601060
- ceh-82 (Homeobox domain-containing protein): (L4 larva Ce, in situ reporter) PMID:32814896
- lin-39 (Homeobox protein lin-39): (Nematoda Life Stage, in situ reporter) PMID:35226663; (Nematoda Life Stage, expression assay) PMID:31902393; 1 more
- ceh-41 (Homeobox domain-containing protein): (L4 larva Ce, in situ reporter) PMID:32814896
- mab-5 (Homeobox protein mab-5): (L4 larva Ce, in situ reporter) PMID:32814896; (Nematoda Life Stage, in situ reporter) PMID:35226663
- irx-1 (Putative iroquois-class homeodomain protein irx-1): (L4 larva Ce, in situ reporter) PMID:32814896
- ceh-58 (Homeobox domain-containing protein): (L4 larva Ce, expression assay) PMID:32814896
- lev-8 (AcetylCholine Receptor): (Nematoda Life Stage, in situ reporter) PMID:15773900
- ceh-21 (Homeobox protein ceh-21): (L4 larva Ce, in situ reporter) PMID:32814896
- ceh-88 (Homeobox domain-containing protein): (L4 larva Ce, in situ reporter) PMID:32814896
- coq-8 (Atypical kinase coq-8, mitochondrial): (Nematoda Life Stage, in situ reporter) PMID:16412698
- unc-25 (Glutamate decarboxylase;Glutamate decarboxylase 1): (Nematoda Life Stage, expression assay) PMID:27740909; (Nematoda Life Stage, in situ reporter) PMID:9880574; 3 more

Structure: DD2
Ventral cord motor neurons, reciprocal inhibitors, chnage synaptic pattern during postembryonic development
Identifier: WBbt:0004838
Parent terms: is a DD neuron; is a ventral cord neuron
